# rno-miR-1199-5p

Organism: Rattus norvegicus
Source: miRDB v6.0
Method: targets predicted by MirTarget, scored from 50 to 100; a score above 80 is most likely real

Predicted targets, score 80 to 90 (37):
- Adam19 (ADAM metallopeptidase domain 19)
- Adcy5 (adenylate cyclase 5)
- Asah2 (N-acylsphingosine amidohydrolase 2)
- Bloc1s4 (biogenesis of lysosomal organelles complex 1 subunit 4)
- Ccdc69 (coiled-coil domain containing 69)
- Cdhr1 (cadherin-related family member 1)
- Cdk17 (cyclin-dependent kinase 17)
- Chst14 (carbohydrate sulfotransferase 14)
- Ciz1 (CDKN1A interacting zinc finger protein 1)
- Dusp26 (dual specificity phosphatase 26)
- Etnk1 (ethanolamine kinase 1)
- Fgfr1op2 (FGFR1 oncogene partner 2)
- Gpn1 (GPN-loop GTPase 1)
- Hormad2 (HORMA domain containing 2)
- Hus1 (HUS1 checkpoint clamp component)
- Ist1 (IST1 factor associated with ESCRT-III)
- Mrgprf (MAS related GPR family member F)
- Msmb (microseminoprotein, beta)
- Mtpn (myotrophin)
- Npy1r (neuropeptide Y receptor Y1)
- Pex11g (peroxisomal biogenesis factor 11 gamma)
- Prr11 (proline rich 11)
- Serpini1 (serpin family I member 1)
- Sfxn3 (sideroflexin 3)
- Slc25a34 (solute carrier family 25, member 34)
- Slc7a11 (solute carrier family 7 member 11)
- Spag6l (sperm associated antigen 6-like)
- Stk4 (serine/threonine kinase 4)
- Svil (supervillin)
- Szrd1 (SUZ RNA binding domain containing 1)
- Tbc1d22b (TBC1 domain family, member 22B)
- Tp53i11 (tumor protein p53 inducible protein 11)
- Ttll1 (TTL family tubulin polyglutamylase complex subunit L1)
- Ttpal (alpha tocopherol transfer protein like)
- Uqcrq (ubiquinol-cytochrome c reductase, complex III subunit VII)
- Wnt9b (Wnt family member 9B)
- Zfp507 (zinc finger protein 507)

Predicted targets, score 90 to 100 (14):
Zfp566, Shc3, Irak1, Tube1, Sh3gl1, Kmt2e, Wtap, Slc9a7, Lrp6, Trim39, Hs3st5, Proser3, Gsdma, Fundc2b
